gga-miR-7450-5p
Gallus gallus, miRDB v6.0

Method: targets predicted by MirTarget, scored from 50 to 100; a score above 80 is most likely real

Predicted targets, score 80 to 90 (85):
- ACADS (acyl-CoA dehydrogenase, C-2 to C-3 short chain)
- ACER3 (alkaline ceramidase 3)
- ACP1 (acid phosphatase 1, soluble)
- ACTN1 (actinin, alpha 1)
- ADGRL3 (adhesion G protein-coupled receptor L3)
- AKAP7 (A-kinase anchoring protein 7)
- ANKHD1 (ankyrin repeat and KH domain containing 1)
- ANKS1A (ankyrin repeat and sterile alpha motif domain containing 1A)
- AP4S1 (adaptor related protein complex 4 sigma 1 subunit)
- ASB2 (ankyrin repeat and SOCS box containing 2)
- AUTS2 (activator of transcription and developmental regulator AUTS2)
- AZI2 (5-azacytidine induced 2)
- B9D1 (B9 domain containing 1)
- CBL (Cbl proto-oncogene)
- CCDC32 (coiled-coil domain containing 32)
- CDC73 (cell division cycle 73)
- CHSY3 (chondroitin sulfate synthase 3)
- CLNS1A (chloride nucleotide-sensitive channel 1A)
- CREB3L2 (cAMP responsive element binding protein 3 like 2)
- CTBPL (C-terminal binding protein like)
- DCAF1 (DDB1 and CUL4 associated factor 1)
- DTNB (dystrobrevin beta)
- EHD4 (EH domain containing 4)
- ELF1 (E74 like ETS transcription factor 1)
- EML5 (EMAP like 5)
- EXOC6B (exocyst complex component 6B)
- FAM46D (family with sequence similarity 46 member D)
- FBLN1 (fibulin 1)
- GAD2 (glutamate decarboxylase 2)
- GCLC (glutamate-cysteine ligase catalytic subunit)
- HHAT (hedgehog acyltransferase)
- HPS3 (HPS3, biogenesis of lysosomal organelles complex 2 subunit 1)
- IL15RA (interleukin 15 receptor, alpha)
- IPCEF1 (interaction protein for cytohesin exchange factors 1)
- KCNH5 (potassium voltage-gated channel subfamily H member 5)
- KLF12 (Kruppel-like factor 12)
- LOC421690 (vacuolar protein 8-like)
- LOC421965 (B(0,+)-type amino acid transporter 1-like)
- MAGI3 (membrane associated guanylate kinase, WW and PDZ domain containing 3)
- MAPK15 (mitogen-activated protein kinase 15)
- MAPRE2 (microtubule associated protein RP/EB family member 2)
- MCM2 (minichromosome maintenance complex component 2)
- MCM6 (minichromosome maintenance complex component 6)
- MSH4 (mutS homolog 4)
- MTMR12 (myotubularin related protein 12)
- NCOA4 (nuclear receptor coactivator 4)
- NFXL1 (nuclear transcription factor, X-box binding like 1)
- NICOL1 (NELL2 interacting cell ontogeny regulator 1)
- NR5A2 (nuclear receptor subfamily 5 group A member 2)
- OGFOD2 (2-oxoglutarate and iron dependent oxygenase domain containing 2)
- PDE10A (phosphodiesterase 10A)
- PIK3C2A (phosphatidylinositol-4-phosphate 3-kinase catalytic subunit type 2 alpha)
- PPM1L (protein phosphatase, Mg2+/Mn2+ dependent 1L)
- PRDM1 (PR/SET domain 1)
- PRPH2 (peripherin 2)
- PTER (phosphotriesterase related)
- RAB32 (RAB32, member RAS oncogene family)
- RAB3GAP2 (RAB3 GTPase activating non-catalytic protein subunit 2)
- RADX (RPA1 related single stranded DNA binding protein X)
- RNF32 (ring finger protein 32)
- SAMD8 (sterile alpha motif domain containing 8)
- SCUBE1 (signal peptide, CUB domain and EGF like domain containing 1)
- SDHAF3 (succinate dehydrogenase complex assembly factor 3)
- SELENOI2 (selenoprotein I 2)
- SELENOP1 (selenoprotein P1)
- SLC16A9 (solute carrier family 16 member 9)
- SLC25A19 (solute carrier family 25 member 19)
- SLIT2 (slit guidance ligand 2)
- SPOPL (speckle type BTB/POZ protein like)
- STXBP1 (syntaxin binding protein 1)
- SYT11 (synaptotagmin 11)
- SYT14 (synaptotagmin 14)
- THSD4 (thrombospondin type 1 domain containing 4)
- THSD7A (thrombospondin type 1 domain containing 7A)
- TMEM200A (transmembrane protein 200A)
- TMEM242 (transmembrane protein 242)
- TRABD (TraB domain containing)
- VAMP4 (vesicle associated membrane protein 4)
- VMP1 (vacuole membrane protein 1)
- WDR41 (WD repeat domain 41)
- WIPI1 (WD repeat domain, phosphoinositide interacting 1)
- WTIP (WT1 interacting protein)
- ZC2HC1C (zinc finger C2HC-type containing 1C)
- ZEB1 (zinc finger E-box binding homeobox 1)
- ZFYVE19 (zinc finger FYVE-type containing 19)

Predicted targets, score 90 to 100 (26):
- FASTKD1 (FAST kinase domains 1)
- RBBP8 (RB binding protein 8, endonuclease)
- ARID5B (AT-rich interaction domain 5B)
- COLQ (collagen like tail subunit of asymmetric acetylcholinesterase)
- GAB1 (GRB2 associated binding protein 1)
- GCC2 (GRIP and coiled-coil domain containing 2)
- GRIN2A (glutamate ionotropic receptor NMDA type subunit 2A)
- VSX1 (visual system homeobox 1)
- H2AFYMACROH2A1 (macroH2A.1 histone)
- PDCD6IP (programmed cell death 6 interacting protein)
- LGALS8 (galectin 8)
- TFAP2A (transcription factor AP-2 alpha)
- TBXT (T-box transcription factor T)
- AGPAT3 (1-acylglycerol-3-phosphate O-acyltransferase 3)
- ST3GAL6 (ST3 beta-galactoside alpha-2,3-sialyltransferase 6)
- ZMAT4 (zinc finger matrin-type 4)
- ACSF2 (acyl-CoA synthetase family member 2)
- TMEM17 (transmembrane protein 17)
- SESN3 (sestrin 3)
- NETO2 (neuropilin and tolloid like 2)
- M1AP (meiosis 1 associated protein)
- EPB42 (erythrocyte membrane protein band 4.2)
- SLC46A1 (solute carrier family 46 member 1)
- TMEM200C (transmembrane protein 200C)
- BEND4 (BEN domain containing 4)
- HACD1 (3-hydroxyacyl-CoA dehydratase 1)

Transcript models since retired from RefSeq, score 80 or more (72):
- XM_004941096
- XM_015288128
- XM_004945923
- XM_004945922
- XM_015285757
- XM_015294874
- XM_015277974
- XM_015284630
- XM_015283854
- XM_015283855
- XM_015275676
- XM_015281305
- XM_015286063
- XM_015281788
- XM_015284118
- XM_015289684
- XM_004946817
- XM_015295729
- XM_015295740
- XM_004935338
- XM_015295703
- XM_003641349
- XM_004946370
- XM_015283859
- XM_015281996
- XM_004939926
- XM_004941881
- XM_015281819
- XM_004941066
- XM_416756
- XM_015292451
- XM_015280885
- XM_015276514
- XM_015281080
- XM_015283444
- XM_004941095
- XM_015295716
- XM_015281440
- XM_015276724
- XM_015280411
- XM_015275846
- XM_015276513
- XM_015287434
- XM_015276230
- XM_015296458
- XM_004941408
- XM_015283857
- XM_015295701
- XM_015281439
- XM_015293083
- XM_004946815
- XM_004940221
- XM_015295708
- XM_015295676
- XM_004935339
- XM_004946810
- XM_015283860
- XM_015294823
- XM_015288121
- XM_004941148
- XM_015279761
- XM_015281532
- XM_015276512
- XM_004946716
- XM_015287760
- XM_015287398
- XM_421333
- XM_015295674
- XM_015286630
- XM_015287902
- XM_420892
- XM_415449
